Organism: Caenorhabditis elegans
Source: Gene Ontology annotations
Aspect: molecular function
Evidence codes: IBA biological aspect of ancestor; IEA electronic annotation

Genes annotated directly (1):
- mthf-1: enables, IEA; IBA

GO term: methylenetetrahydrofolate reductase [NAD(P)H] activity
Catalysis of the reaction: (6S)-5-methyl-5,6,7,8-tetrahydrofolate + NAD(P)+ = (6R)-5,10-methylene-5,6,7,8-tetrahydrofolate + NAD(P)H + H+.
Identifier: GO:0004489
Synonyms: 5,10-methylenetetrahydrofolate reductase (FADH) activity; 5,10-methylenetetrahydrofolate reductase (FADH2) activity
Parent terms: is a oxidoreductase activity, acting on the CH-NH group of donors, NAD or NADP as acceptor
Child terms with annotated genes: methylenetetrahydrofolate reductase (NADPH) activity (1)
